Atelosteogenesis type II ORPHA:56304
Homo sapiens, Enrichr library Orphanet Augmented 2021

Set type: genes associated with a disease
Resource: http://www.orphadata.org/

Genes (101):
ABCD3 ACSL3 ADAM9 AFF4 AP3B1 ASCC3 ATP13A3 BPNT2 BTBD7 CAND1 CANX CD2AP CLOCK CLTC COPB1 COPB2 CPD CRIM1 CRYBG3 CSNK1A1 CTNNB1 CTTNBP2NL DESI2 DNAJC10 DNAJC13
DPY19L4 DYNC2H1 ECT2 EDEM3 ENTPD7 EOGT FKBP14 FKTN FNDC3B FRMD6 FZD6 G3BP1 GALNT4 GALNT7 GFPT1 GPX8 GXYLT2 HSP90B1 IBTK IDE IPO7 ITGA2 ITGAV ITGB1 JRKL
KDELR3 KIF5B KTN1 LAMB1 LARP4 LIMA1 LMAN1 LTN1 MAGT1 MFAP3 MIER3 PALS1 PANK3 PDCD6IP PIGN PIK3C2A POGLUT3 PRKAA1 PRKCI PRRC1 RAB23 RARS1 REEP3 RYK SEC23IP
SLC12A2 SLC25A24 SLC26A2 SLC30A5 SLC30A6 SLC30A7 SLC35F5 SLC38A2 SLC4A7 SLC5A3 SLK SMAD5 SOCS4 SOCS6 STT3A TANC1 TM9SF3 TMED7 TMTC3 TNPO1 TWF1 UBA6 UGGT1 USP53 UTP20
YIPF5
